Organism: Sus scrofa
Source: Gene Ontology annotations
Aspect: biological process
Evidence codes: IEA electronic annotation

Genes annotated directly (1):
- OSR1 (odd-skipped related transcription factor 1): involved in, IEA

Further genes annotated to more specific terms (1):
NOTCH1

GO term: mesangial cell development
The process whose specific outcome is the progression of a mesangial cell in the kidney over time, from its formation to the mature structure.
Identifier: GO:0072143
Parent terms: is a cell development; part of mesangial cell differentiation
Child terms with annotated genes: glomerular mesangial cell development (1)
